# ZNF789 (zinc finger protein 789)

Organism: Homo sapiens
Source: DoRothEA, low-confidence levels D and E
Confidence scale: A (highest, curated) to E (lowest, predicted from motifs or co-expression)

Confidence E, positive mode of regulation (618):
AADAT AARSD1 ABCB9 ABHD18 ACAD10 ACBD6 ACCS ACSF3 ACTR5 ACY1 ADAT2 ADPGK AGAP4 AGAP9 AGBL2 AGBL3 AGK AHSA2P AKR7A3 ALG6 ALKBH6 ALS2CL AMT ANAPC2 ANAPC4
ANAPC5 ANKMY1 ANKRD36 ANKRD36B ANKRD36C ANKZF1 AP4B1 APBB3 ARFGAP1 ARHGAP33 ARHGEF9 ARK2C ARMCX4 ARMH1 ASAH2 ASB16 ATAD5 ATAT1 ATP6AP1L ATP9B ATXN3 B4GALNT2 BBS5 BCL2L15 BCLAF3
BLNK BMP8A BPHL BRD9 BTN3A1 C17orf75 C1orf159 C1QTNF3 C1QTNF6 C20orf204 C20orf96 C21orf58 C2orf92 C5orf63 C6orf163 C8orf44 CA5A CACNB4 CALML6 CAPN3 CARF CARS2 CASP2 CATSPER2 CATSPERE
CATSPERG CCDC125 CCDC138 CCDC14 CCDC150 CCDC159 CCDC17 CCDC171 CCDC18 CCDC180 CCDC183 CCDC191 CCDC200 CCDC24 CCDC28B CCDC57 CCER2 CCNL2 CD47 CDK5RAP1 CDK5RAP3 CDRT4 CDV3 CENPK CEP131
CEP164 CEP43 CFAP43 CFAP44 CFAP92 CHD1L CHKA CHKB CHMP4A CHTF18 CIP2A CIRBP CLEC2D CLK2 CLNK CMTR1 CNBD2 CNPY2 COA1 COG3 COG7 COLQ COMMD3 COPS7B COQ4
COQ6 CORO7 COX18 CPSF6 CSAD CSTF3 CUL9 CYP2D6 CYP2R1 CYP46A1 CYSRT1 DCAF15 DCST1 DCST2 DDX60L DENND6B DFFB DHRS1 DHX57 DHX58 DMAC2L DMAP1 DMTF1 DNAAF10 DNAAF4
DNAH1 DNAH14 DNAH6 DNAI7 DNAJC4 DNMT3B DRC3 DUS1L DUSP28 DYNLT2 DZANK1 DZIP1L EDRF1 EFHC1 EGFL8 EIF1 EME1 EME2 EML4 ENC1 ENDOV ENOSF1 ENPP3 ENTPD2 EP400P1
EPM2AIP1 ERCC3 ERCC5 ERMARD ERP27 EXOG EXOSC10 EXOSC8 FAAP100 FAHD2A FAM111A FAM186B FAM221B FAM228B FAM24B FAM47E FAM76A FAM86B1 FAM90A1 FANCD2 FANCL FASTK FBXO22 FBXO24 FBXO43
FCHSD1 FCSK FGFBP3 FKTN FLVCR1 FOXRED1 FPGT-TNNI3K FSAF1 FSIP2 FUS GALT GEN1 GLI4 GLMN GLOD4 GOLGA8A GOLGA8B GPALPP1 GPATCH1 GPATCH2 GPR173 GPR61 GRAMD1C GSAP GSTCD
GTF2H4 GTF2IRD2 GTF2IRD2B GTF3C2 GTPBP3 HARS2 HAUS5 HDAC10 HELLS HGSNAT HMGN1 HMGN3 HNRNPA1L2 HPS4 HPX HYDIN HYI IDNK IDUA IFI27L1 IFI44 IFT172 IFT27 IFT80 IL11RA
ILRUN INCA1 INHA INTS6L IP6K2 IQCC ITFG2 KCNAB3 KCTD13 KCTD19 KDM4C KHDC1 KHDC4 KIAA2012 KIF22 KIFC2 KLHDC4 KNTC1 KREMEN2 L3MBTL1 LAT LBHD1 LCN12 LCTL LETMD1
LIMA1 LINS1 LMF2 LPXN LRIG2 LRRC27 LRRC36 LSP1 LTB4R2 LTO1 LUC7L LUC7L3 LYRM9 MAN1B1 MAP3K4 MAPKAPK5 MARCHF1 MDH1B MDM4 ME3 METTL17 METTL3 MFSD8 MIX23 MKS1
MMS22L MOK MORN1 MOV10 MRE11 MROH7 MRPS25 MRRF MSANTD2 MSH5 MSTO1 MTBP MTF2 MTRF1 MUTYH MX1 MYH3 MYL5 MYO19 NAA40 NADSYN1 NCKAP1 NDUFV1 NEIL1 NEK8
NEU3 NFATC2IP NHLRC3 NICN1 NINL NOL12 NOXA1 NPEPL1 NPIPB11 NRG4 NSUN6 NTN5 NUDT6 NUP210 NUP43 NVL ODF2L ORC6 OSBPL7 OSGEP OXER1 PABPN1 PAN2 PAN3 PARP12
PARP15 PARP2 PARP6 PASK PCBD2 PCBP1 PCGF3 PCNX2 PCYOX1L PGAP3 PHYKPL PIAS3 PIGB PIGL PIGZ PINK1 PIWIL1 PJVK PLAGL1 PLD2 PLEKHG4 PLEKHH1 PLPP5 PMF1 PMS1
PNKP PNN POGZ POLE2 POLG2 POLM POLR2J3 POMT1 POP5 POU2AF3 PPIL2 PPIL3 PPIP5K1 PPIP5K2 PPOX PPT2-EGFL8 PPWD1 PRMT7 PRPF3 PSME3IP1 PTPN18 QTGAL RAB26 RABEP2 RABL2A
RAD23A RAD51AP1 RAD51D RAD9A RALGPS1 RANBP17 RBM26 RBM45 RBM4B RECQL4 RECQL5 RELCH RFXAP RGS17 RNF207 RNF224 RRAGA RSRP1 RTEL1-TNFRSF6B RTKN RUSF1 RXRB S100PBP SANBR SAPCD1
SARS2 SAXO2 SCNN1D SCRN2 SEC31B SEMA4G SETD4 SFI1 SFPQ SFXN5 SGK3 SH2B1 SH3YL1 SHCBP1 SHTN1 SKA1 SLC23A2 SLC25A14 SLC25A45 SLC28A2 SLC2A11 SLC35H1 SLC38A6 SLC4A8 SLC52A1
SLC9A5 SLX4 SLX4IP SNAPC4 SNHG28 SPAG8 SPATA20 SPATA33 SPDYE5 SPEF2 SPG7 SPPL2B SPRYD4 SRSF2 SRSF6 STAC3 STAMBPL1 STAU1 STIL STIM2 STPG3 STRADA STRC STX16 STX18
STX1B SULT1A1 SULT1A3 SYNE4 TARBP1 TBC1D10C TBC1D32 TEDC1 TEFM TEKTIP1 TEN1-CDK3 TEX22 TEX9 THBS3 THEM4 THOC1 TIGD1 TMEM116 TMEM168 TMEM175 TMEM178A TMEM191C TMEM234 TMEM266 TMEM62
TMPRSS9 TNFRSF14 TOP6BL TP53I3 TPH1 TRA2A TRAF5 TRAIP TRAPPC2 TRIM45 TRIM52 TRIM66 TRIM73 TRMU TRPM4 TSLIG3C TSPAN32 TTC13 TTC17 TTC23L TTC31 TTC34 TTC8 TTLL3 TVP23A
TVP23C TYK2 TYW5 UBA7 UBAP1 UBAP1L UBXN11 ULK3 UNC80 UNK UPF3A UQCC1 VAMP1 VDAC2 VN1R1 VPS33B VPS45 VPS52 VPS9D1 WBP1 WBP2NL WDR11 WDR27 WDR33 WDR55
WDR90 WRAP73 XRCC3 ZBED5 ZBTB48 ZC3H11D ZC3H8 ZDHHC6 ZFP14 ZFYVE27 ZGRF1 ZMIZ2 ZMYM6 ZNF10 ZNF121 ZNF124 ZNF133 ZNF141 ZNF169 ZNF18 ZNF207 ZNF212 ZNF226 ZNF233 ZNF235
ZNF251 ZNF26 ZNF276 ZNF3 ZNF300 ZNF345 ZNF44 ZNF445 ZNF491 ZNF497 ZNF506 ZNF518A ZNF519 ZNF528 ZNF529 ZNF587 ZNF589 ZNF596 ZNF605 ZNF606 ZNF662 ZNF665 ZNF675 ZNF682 ZNF700
ZNF736 ZNF738 ZNF75A ZNF782 ZNF785 ZNF793 ZNF814 ZNF83 ZNF839 ZNF84 ZNF875 ZNG1A ZNG1C ZNG1E ZNG1F ZRANB2 ZSCAN9 ZWILCH
